Organism: Caenorhabditis elegans
Source: WormEnrichr library GO Molecular Function GeneRIF Predicted zscore
Set type: genes predicted for the term from their co-expression with genes already linked to it

Genes (200):
abi-1, acs-13, aka-1, apx-1, atx-3, B0261.7, bath-30, bath-40, C01F1.6, C04B4.2, C09H10.5, C16C10.1, C16C8.12, C27C12.3, C27D9.1, C50B6.3, C50E3.5, cbd-1, ccz-1, cdc-25.1, cdc-48.1, cdt-2, ced-3, cey-2, cey-3,
cgh-1, chin-1, clk-2, cnk-1, cpb-3, cpg-1, cpna-3, crml-1, cyb-2.1, cyb-2.2, D1044.6, daf-18, deps-1, dgtr-1, dvc-1, egg-1, egg-2, egg-3, egg-6, ent-5, F07H5.10, F12A10.8, F13B12.6, F19B10.5, F23D12.2,
F31F6.1, F31F6.2, F35C11.5, F36D4.5, F41G3.6, F41H10.3, F45F2.10, F45F2.11, F55A11.7, F56C9.3, fsn-1, gex-5, gfat-2, gla-3, gld-1, gld-3, gld-4, gldi-5, gln-5, glp-1, gls-1, gon-14, gras-1, gtbp-1, gyg-2,
H04D03.2, haps-1, hop-1, hrpk-1, hxk-1, ifet-1, ima-1, ima-2, ing-3, inx-22, K09E3.7, K12D12.5, kin-4, larp-5, lat-1, let-92, lin-36, lotr-1, M01B12.4, M01F1.8, M106.2, maco-1, marc-3, mbk-2, meg-1,
meg-2, memi-1, memi-3, mes-1, mex-1, mex-5, mex-6, mina-1, mip-2, mre-11, nefr-1, neg-1, nemp-1, nos-3, npp-14, npp-7, npp-9, nse-1, ntl-2.2, num-1, oma-2, oops-1, orc-4, par-3, pgap-1,
pgm-3, picc-1, pie-1, plk-1, pos-1, pph-4.2, pqn-59, ptr-2, puf-11, puf-3, puf-5, puf-6, puf-7, pup-2, R02F2.4, R04D3.3, R06C7.2, rad-54.L, rcor-1, rnp-8, rpt-1, samp-1, sel-11, sel-5, set-14,
skr-17, slfl-5, snpc-1.2, spe-39, spn-4, sqv-5, sqv-7, srdf-3, sumv-1, sun-1, sup-17, sur-2, T01C3.3, T11G6.5, T12G3.6, T13F2.6, T22D1.5, T24D1.3, tag-266, tbc-2, tbc-20, tbp-1, tbx-36, tdc-1, tdpt-1,
tpxl-1, trcs-1, trcs-2, unc-71, usip-1, W03C9.2, W05F2.3, W06B4.1, wago-1, wdr-20, wdr-4, wdr-5.3, wee-1.3, xnd-1, Y119C1A.1, Y18D10A.11, Y50D4C.6, zif-1, zipt-11, zipt-7.1, ZK616.5, ztf-20, ztf-8, zwl-1, zyg-11

Gene list: translation factor activity, RNA binding (GO:0008135)
